# 18510698-Table2

Organism: Homo sapiens
Source: Enrichr library GeneSigDB
Set type: gene signatures transcribed from tables of published papers
Resource: https://pubmed.ncbi.nlm.nih.gov/22110038/

Genes (25):
PALM2AKAP2, ATP8B4, HOXA9, CEBPD, JUN, CD44, ITGB2, MNDA, MSRB3, BCL2A1, CR1, EVI2B, MS4A6A, EVI2A, HOXA4, CYTIP, MS4A3, CYSLTR1, XAF1, ALOX5, RUNX2, CSTA, TOX, ERG, SPINK2

Study: PMID:18510698
